Organism: Homo sapiens
Source: Harmonizome dataset GeneRIF Biological Term Annotations
Set type: biological term
Association: gene-biological term associations from literature-supported statements describing functions of genes
Measurement: association by literature curation

Genes (280):
F8, TRIM21, FAS, NR3C1, COL1A1, MLH1, MMP9, NR4A2, GATA1, BGN, KIF21A, MPO, PHF13, LGALS3, MKI67, RBP4, KISS1, BTRC, RAG1, SIRT6, IFI16, BAX, BDNF, CPB2, NTN1,
ANKK1, FGF23, TIMP2, F2, HIF1A, ANXA5, CYP17A1, GH2, RANBP2, GRN, IL17A, MTOR, PPIE, CCND1, CCL16, RUNX1, FCGR3A, SLC38A2, IL1B, SHMT1, HSPB1, AURKA, EDN1, EGFL7, MICA,
SMURF2, NEDD4L, TLR4, PYY, ACE, MIF, HLX, SUMO1, HLA-G, SAMHD1, FLT1, RAB7A, SIRT3, PRMT6, TRIM15, CTCF, APOBEC3C, CUL4B, IGF2, COL5A1, APOB, IGFBP1, LEP, PLIN3, ADSL,
TLR9, CGB3, DAXX, RPS6KB1, INS, CCL2, TRIM11, APOBEC3H, SERPINE1, EGF, DRD1, RHEB, MAP4K3, SQSTM1, HSD11B2, PON1, HCP5, PRKD2, SPRY4, FSTL3, IFNAR1, FAM111A, CA6, GHRL, MIR424,
HMOX1, DICER1, AHSG, RAB3D, TNF, PHLDA2, APOBEC3F, PTX3, ESR1, IFI44, MED12, NGF, YBX1, CD4, SIRT1, CD86, CTNNB1, IGF2R, VDR, BGLAP, MT-CYB, ATM, CD80, GH1, IFNL3,
P3H2, ANGPTL4, GLUD1, CNR1, FMR1, IL10, CUL7, PGR, NOS2, BCL2, SLC38A4, TARBP2, ELAVL4, TNFSF10, NCAM1, CFLAR, ADM, TNNI3, POLR2A, COMT, GLS, IL6, F5, BPI, CYP2E1,
SREBF1, EIF3F, KRAS, GSTM1, TRIM5, H19, ALX3, CFL1, PTHLH, CD34, GSTT1, SELENOP, SLC38A1, RAP1B, ADRB3, HIPK2, DLX3, VEGFA, RHBDD1, SREBF2, BST2, GCG, PGF, BSG, CPSF6,
PLAG1, TP53, CR1, ADRA2A, FTO, TRG, SLC2A3, DRD2, ASTL, TSG101, PROS1, TRA, TTR, F9, DDX21, AGTR2, ADCY5, DYNC1H1, ARSA, RAD21, SLC6A6, CSH1, NLRP7, IRS1, MIR141,
REN, CYP11B2, IGF1, GNB3, CDKN1C, CDAN1, ENG, ADORA2A, PPIA, F3, KCNH1, SLC4A1, PER3, HAMP, GFER, STING1, APOBEC3D, KL, MSTN, SRSF7, FBXW8, RNF115, CFH, HBB, TGFB1,
ACVR1, CRP, FAAH, AGT, APOBEC3A, LGALS13, PCNA, IGFBP4, EDNRA, RSAD2, PAPPA, NOS3, CCR5, APOBEC3B, CDKN1B, CDKN2A, TNFRSF8, GYPB, VCAM1, PAIP2, DCN, APOBEC3G, PPY, TRD, CXCR4,
HBG2, CYP3A43, EIF2AK2, PCSK4, PML, ADIPOQ, EDNRB, ERBB4, SKP2, PRKAB1, DKK1, SCYL2, CCNL1, TERT, BRAF, COL1A2, CDK11B, GLUL, CYP2J2, MMP1, KIF23, AGTR1, CHRNA4, SIRT2, TRIM22,
P2RX7, TFAP2B, MMP14, PLK1, APOE

Gene list: restriction
